# cellular response to sodium arsenite (GO:1903936)

Organism: Mus musculus
Source: miEAA, GO Annotations indirect mature

microRNAs (13):
mmu-miR-675-3p, mmu-miR-5119, mmu-miR-297c-5p, mmu-miR-717, mmu-miR-297b-5p, mmu-miR-27a-5p, mmu-miR-1933-3p, mmu-miR-297a-5p, mmu-miR-434-3p, mmu-miR-126a-5p, mmu-miR-3097-3p, mmu-miR-136-5p, mmu-miR-129-5p
